# GAK

Organism: Homo sapiens
Source: Harmonizome dataset Kinase Library Serine Threonine Kinome Atlas
Set type: kinase
Association: substrate-kinase associations from high-thorughput phosphoproteomics data
Measurement: protein phosphorylation by PSPA

cyclin G associated kinase. In all eukaryotes, the cell cycle is governed by cyclin-dependent protein kinases (CDKs), whose activities are regulated by cyclins and CDK inhibitors in a diverse array of mechanisms that involve the control of phosphorylation and dephosphorylation of Ser, Thr or Tyr residues. Cyclins are molecules that possess a consensus domain called the 'cyclin box.' In mammalian cells, 9 cyclin species have been identified, and they are referred to as cyclins A through I. Cyclin G is a direct transcriptional target of the p53 tumor suppressor gene product and thus functions downstream of p53. GAK is an association partner of cyclin G and CDK5. Two transcript variants encoding different isoforms have been found for this gene. [provided by RefSeq, Nov 2013] (NCBI Entrez Gene Database, 2580)

Genes (100):
DAXX, ZEB2, HEATR3, CCDC88A, AKAP12, E4F1, USP24, RACGAP1, FNBP4, ZNF282, ZNF852, ZNF668, PPFIA1, ZNF805, ZNF691, SMURF2, CSNK1D, DCP1B, RPS6KA4, DSG3, ZNF106, REPS1, TUBB4B, TUBB4A, ZNF587,
ZNF322, THOC1, ELOA, ZNF460, PICALM, HSPA5, ZMYM3, CHUK, SPCS2, ARVCF, KIF13A, TUBB2B, PRR11, IWS1, HELLS, RTCA, CLIP2, CKB, CKM, ANKHD1, ZNF574, ARID4A, ANLN, ZNF250, EIF4B,
PSMB7, CNOT12, SNTA1, TUBB, SRCAP, VANGL1, ZC3H10, APC, PPAN-P2RY11, MEPCE, MTOR, ZNF787, KLF2, KLF4, EHMT2, CKMT2, SYNPO2, DOCK7, SLC4A4, RELA, ZNF143, DRD1, URI1, ZSCAN12, ZKSCAN3,
TMEM51, ZNF569, NUMA1, EZH1, ZNF264, ZBTB24, IKZF1, IKZF3, SP1, ATP2A2, TMC6, PXN, PPP1R12C, PPP1R12B, SUN2, H3C7, DDX5, SF1, PUM1, ZC3H4, DDX10, DGAT1, ZNF316, PPP1R12A, API5
